Organism: Homo sapiens
Source: DisGeNET, all sources
Class: Pathologic Function

Score 0.3 or more (8):
- MS4A2 (membrane spanning 4-domains A2)
- FCER2 (Fc epsilon receptor II)
- IL4 (interleukin 4)
- IL10 (interleukin 10)
- IL13 (interleukin 13)
- IL18 (interleukin 18)
- PLA2G7 (phospholipase A2 group VII)
- IL33 (interleukin 33)

Score 0.1 to 0.3 (4):
- DHODH (dihydroorotate dehydrogenase (quinone))
- IL4R (interleukin 4 receptor)
- CCL5 (C-C motif chemokine ligand 5)
- CCL11 (C-C motif chemokine ligand 11)

Score below 0.1, mostly text-mined (2):
CD14, TNF

Disease: Immediate hypersensitivity
UMLS: C0020523
